collagen-containing extracellular matrix
Mus musculus, miEAA, miRPathDB GO Cellular component mature

microRNAs (2):
- mmu-miR-27a-5p
- mmu-miR-1949
